Organism: Homo sapiens
Source: DoRothEA, low-confidence levels D and E
Confidence scale: A (highest, curated) to E (lowest, predicted from motifs or co-expression)

Confidence E, positive mode of regulation (252):
DEMA1, ZBTB46, GLIPR1L2, KLRG1, PLPP7, POGLUT2, SEPTIN4, CHIC1, GKAP1, CEP162, TMOD2, NOVA1, ZNF582, TRIM69, TTLL7, STX16, CEP19, CDIN1, PRIMPOL, TBC1D19, ZFP2, MICU3, MCC, ZGLP1, MEX3B,
RFTN2, SLC13A4, ZNF404, KLF8, NRK, ZNF667, VIP, ZDHHC15, CARD8, ZFP14, SKAP2, PABPC5, COX20, PHC1, TERF1, UBE2D4, HEMK2, ZNF285, PPP2R5B, HIGD1B, FIGN, PHF14, DUSP19, GBGT1, TMEM218,
SYNE1, CPSF4, ELP1, PINLYP, ZNF248, ANAPC16, RNASEH2C, DUT, GJC2, LINC02693, ZSCAN26, CRELD1, ZFP37, UBQLNL, STK32A, MCMDC2, ZNF660, SAMD9L, PRTG, CCDC121, KIAA1614, FAM186A, ITGB1BP1, ZFHX2, ZNF30,
C5, LLGL1, JHY, WIPI1, SUPT6H, SSBP2, RIC8B, ENTPD1, ZNF629, ARMC2, ARHGEF33, NPHP1, CBY1, CEP41, NAALADL1, TIGD7, C3orf18, TRNP1, SEMA4F, EIF4H, SLC27A1, SPAG8, TSNAXIP1, FEN1, TCTA,
APLP1, ACYP1, ZBED8, ARHGEF25, CCDC90B, NUDT9, MINDY4, NAALAD2, ZNF879, KLKB1, B4GALNT1, ZNF415, AP1S2, SNPH, MSH4, ST3GAL3, BIVM, IFTAP, EEF1AKMT1, DNAL1, MORN4, LDAH, TBCK, C12orf60, FKBP7,
VCF2, DZIP3, ZNF569, CRMP1, SLC38A6, ABI2, ZNF347, ZNF547, ARMCX2, ZNF527, HIKESHI, GGCX, ZSCAN18, ZNF780B, CZIB, NFIA, SNRPN, IRF4, TMEM230, ARL6, STX2, SLC35A1, ATPSCKMT, NSL1, ABHD3,
NT5M, IFFO1, GPM6B, NEK1, VPS45, EID2B, DNAAF11, ST3GAL2, ZNF512, SYT11, LIX1L, ZNF470, PLA2G4C, ZNF280D, METTL4, SULT1C4, GAREM2, SELENOI, CIBAR1, THAP2, NPTXR, SMIM8, OGG1, PLGLB1, GABPB2,
OMA1, RAD51C, CMTM5, ZNF559, ZNF788P, CPO, GSDME, PHF19, ATP6V1G2, ANKRD13C-DT, SMIM10L1, DTX3, EFTUD2, PMS1, HOXB2, TNFSF12, NCDN, C19orf44, EFEMP2, PPP3CB, SMIM30, TCFL5, CNPY4, ARL10, TSTD3P,
KRABD4, IGIP, SLC23A3, ASPA, ADAM33, AGPAT1, NPR2, METAP1D, MEOX2, PCBP4, KCTD7, BST2, FAM78B, C22orf39, DNASE1, ANKRD53, PEG3, TLCD5, RHOJ, RAB28, NPDC1, DLG4, SERP2, PIP4K2B, HP1BP3,
GRM6, SMIM10, ZNF577, MMP16, TDRD10, NUDT3, IFT46, CEP89, SLFN11, BET1, RUNX1T1, GNGT2, ZNF135, RCBTB2, ATG4C, DPY19L2, CPS1, OCEL1, ZFP82, ANKRD46, EXTL2, SMO, KYAT1, FBXL2, KATNAL1,
FGFR1OP2, RGL2

Transcription factor: ZNF781 (zinc finger protein 781 (pseudogene))
